Organism: Homo sapiens
Source: ChEA3, GTEx co-expression library
Content: the 300 genes whose expression follows the factor's most closely across GTEx samples

Co-expressed genes (300):
PHAX, CHAMP1, SMG8, TIGD5, CENPBD1P, DHX33, DCLRE1A, B3GALT6, RPL7L1, UTP25, ZNF501, NLE1, ZNF425, ZNF576, NHLRC1, METTL2B, AIRIM, PRMT6, GTPBP10, UFSP1, MBLAC2, LCMT2, ZBTB12, ZNF48, ZNF221,
MBLAC1, IRF2BP1, NKAPD1, ZNF225, KNOP1, ZSCAN21, ZNF623, C12orf43, POLR1G, WDR89, SLC35B4, UQCC4, PEX12, ZSCAN22, GATC, TRIAP1, POMK, TRIM44, POP7, GOSR1, MED1, ICE1, ZFP41, PARS2, BCDIN3D,
PMS2, PPP1R8, CFL1P1, RPUSD2, COA7, ZNF843, RRS1, ZBTB45, ZNF786, METTL13, ZNF485, METTL18, ZFP82, MAP10, TSEN2, ZNF112, KTI12, ZNF749, MRM2, ZNF785, EPRS1, FBXL18, FERRY3, EXO5, ZBTB6,
ZNF45, SPIN3, JRK, MTERF1, ZNF286B, SRR, RIOK2, ZFP37, ZNF74, METTL2A, GPN2, ZNF566, UBE3D, ALKBH4, EXOSC2, TAS2R4, ZNF510, ELAC1, GEMIN6, HPS6, ZNF674, ZSCAN20, FBXO22, CENPBD2P, ZFP69B,
PDF, DUSP12, PPAT, ZNF324B, POP1, TGFBRAP1, MRTO4, RBBP5, MGAT2, OBI1, TFAP4, GPR180, RPAP2, TMCC1-DT, ZNF619, UTP23, KLHL9, GTF2H3, TRMT5, SIKE1, BAZ1B, RIMOC1, INIP, PUS7L, PGBD4,
QNG1, ZSWIM1, FAM50B, PTRH2, CYB5R5, REXO4, SURF6, MBTPS2, DBR1, THAP1, TMEM177, NUFIP1, ALKBH8, WDCP, CACTIN, ZNF420, SP2-AS1, ZNF132, ZNF283, ORC5, RRH, ZNF557, RPP40, UGDH-AS1, ZXDB,
GSPT2, FAM133B, IMP4, LRIT3, DYNC1H1, EMC1, MRPS2, TWNK, EEF1AKMT1, ZNF470, FASTKD3, ZNF285, YAE1, DFFA, SCN8A, GPHRB, TRUB2, ZNF777, PCDHGA11, AASDH, NCBP2AS2, ELP3, ZNF324, TMEM203, TRIM32,
NIF3L1, API5, BOLA3-DT, MSANTD4, C6orf120, WDR12, ZNF790, GUSBP5, LYSMD1, ALKBH2, UTP14C, UQCC3, PSTK, UTP14A, RMND1, FAM86C1P, ZNF239, IPO9, DNAAF2, ZNF771, PALB2, BOLA1, ZNF30, WDR83, NMT1,
YY2, ASB6, ASAH2B, BBS10, GFER, POLR3F, WDR4, MAK16, ZFP64, ZKSCAN5, ZNF77, PRPF19, ZNF416, ZZZ3, GRWD1, NIFK, SNHG21, POLR1A, TIGD6, PDP2, LINC00449, TUBGCP4, SLC7A6OS, ZNF37A, ZNF180,
HSD17B1, TERF2, GPHN, ZNF547, SARM1, DHRS4-AS1, PTCD2, LARP1, DNAJC9, FOXD4, CCDC51, ZNF79, FANCF, AARS1, GTF3C4, DSCC1, ZNF461, CRCP, ZNF530, ZNF71, C5orf22, THAP10, HSP90B2P, SLC35B2, ZFP1,
ZXDA, DDX55, LRFN3, SAT1, PGBD1, TRMT10A, ZNF620, FAM156B, ZNF879, ZNF554, GNPNAT1, PUS3, POLR3K, FAM66B, BCDIN3D-AS1, GNRHR2, ZSWIM3, FIZ1, MRPS17, PUS1, EIF2AK4, XPOT, RBM34, ZIK1, TFCP2,
HDDC3, BIVM, EID2, MRPS34, PCDHGB4, NOL7, ZNF583, PDIK1L, RITA1, RGS17, PLRG1, SLC6A15, BLOC1S4, NABP2, COMMD5, SDHAF1, DROSHA, KBTBD6, KBTBD4, TADA1, LINC01465, DNAJC24, DFFB, HNRNPUL2, ZNF740

Transcription factor: ZNF696 (zinc finger protein 696)
